OCIAD2
Homo sapiens, miEAA, NPInter mature

microRNAs (28):
- hsa-miR-34a-3p
- hsa-miR-4306
- hsa-miR-449a
- hsa-miR-22-3p
- hsa-miR-449b-3p
- hsa-miR-6893-3p
- hsa-miR-202-3p
- hsa-miR-3118
- hsa-miR-134-5p
- hsa-miR-615-3p
- hsa-miR-34c-5p
- hsa-miR-217-5p
- hsa-miR-138-2-3p
- hsa-miR-185-3p
- hsa-miR-335-3p
- hsa-miR-92b-3p
- hsa-miR-5195-3p
- hsa-miR-216a-3p
- hsa-miR-326
- hsa-miR-485-3p
- hsa-miR-370-3p
- hsa-miR-224-5p
- hsa-miR-668-3p
- hsa-miR-338-3p
- hsa-miR-218-1-3p
- hsa-miR-1251-5p
- hsa-miR-145-3p
- hsa-miR-330-3p
